# Horsepox virus HSPV009 (Hypothetical protein)

Organism: Homo sapiens
Source: Enrichr library Virus-Host PPI P-HIPSTer 2020
Set type: human proteins that interact, or are predicted to interact, with a virus or viral protein
Resource: http://phipster.org/

Genes (20):
YWHAQ, YWHAZ, YWHAG, SFN, HSP90AA1, TERF2, BRCA1, CCL5, STAT3, ELAVL1, YWHAH, KIR3DS1, PFAS, STAT1, SRC, FN1, YWHAB, YWHAE, GRB2, TERF1
